# ELK4

Organism: Homo sapiens
Source: Harmonizome dataset JASPAR Predicted Human Transcription Factor Targets 2025
Set type: transcription factor
Association: target gene-transcription factor associations predicted using known transcription factor binding site motifs
Measurement: association by computational motif search

ELK4, ETS-domain protein (SRF accessory protein 1). This gene is a member of the Ets family of transcription factors and of the ternary complex factor (TCF) subfamily. Proteins of the TCF subfamily form a ternary complex by binding to the the serum response factor and the serum reponse element in the promoter of the c-fos proto-oncogene. The protein encoded by this gene is phosphorylated by the kinases, MAPK1 and MAPK8. Several transcript variants have been described for this gene. [provided by RefSeq, Jul 2008] (NCBI Entrez Gene Database, 2005)

Genes (2500):
H4C15, PRR20E, SLC39A13-AS1, LY75-CD302, ZFPM1, CERS6, H3C7, RBM14-RBM4, ARHGAP9, ZBED1, DHRSX, UBL4A, TP53RK, BOLA2B, MTMR9, OVCA2, RPS20, CYREN, MTA2, SEC14L1, SRGAP2, MCL1, PRDX5, LIN9, CHTF8,
DERPC, CGGBP1, REPS1, H3C13, CSNK1D, MED12, TWF2, TELO2, CENPX, SLC25A37, MMP28, ZNF384, MRPS34, FBXO36, SBSN, ARHGAP1, XKR6, CYBC1, MIPEP, CCAR2, GPR137, RNASEH1, RIMBP3C, RIMBP3, PLCXD1,
SPATA17, DBI, UBE2M, NFKBIE, FBXL6, MRPS18B, POLK, RIMS2, GRID1, PPEF1, ACTMAP, HOMER3, NAIF1, SLC25A25, MLXIPL, IZUMO4, KANSL1, LSG1, DUSP8, TSSC4, TTC14, ENO3, ZNF83, MRPL41, ZNF787,
TAF1, BTBD1, ALYREF, USP19, ALG10B, PRR23A, MRPS22, NIPAL2, SNRPD2, EIF6, RSPH3, SLC25A15, RAVER1, CFAP298, CFAP298-TCP10L, ARPC3, HDGFL3, ST20-MTHFS, DUSP9, RNF141, S100A9, ZNF395, ATP2A3, PHF23, SLC25A44,
ZNF496, NDUFAB1, ZNF598, NPW, RUMY1, SLC25A10, TWF1, HTR1D, CHST14, CHAMP1, NKAPD1, FAM110C, METTL18, DDX59, BCOR, PPIC, SMIM1, ZBED8L, TMEM70, ELOC, FBXW4, PRSS36, BCL11B, TBX2, EXOSC7,
PRKRA, GDF7, ABHD16A, DRC4, H2BC4, PLPPR3, ING4, FBXO46, SEPHS2, ENOX2, TNPO3, ACBD3, MOB3A, TCF7L2, MYO1E, TMTC1, P4HA2, SOCS1, ABO, GDNF, RAP1GDS1, WAC, TLCD4-RWDD3, POLR1A, TDRP,
ZNF274, FEM1C, FAM236C, C1QTNF5, E2F8, WDR27, WDR82, CDK11B, WDR25, ZNF197, POLR2J3, PIK3R2, ERP44, WARS1, BIRC6, RBM34, SNRPB, PSMC5, ARPC4-TTLL3, VPS26C, ARGLU1, RIC8A, BET1L, CHCT1, TXN2,
AAGAB, DELE1, NSMAF, AURKAIP1, ATG3, COPA, CTC1, PFAS, MARK2, CCZ1B, COG8, HNRNPC, LONP1, CATSPERD, ZNF655, TPGS1, IL17REL, PEX6, RIPK2, PINX1, CST3, TNFRSF10D, INAFM1, RSL1D1, CMTR2,
ZNF239, YIPF3, PTRH2, ZFP36L1, FBLN7, MOCS3, GBA2, NT5C2, TRIM5, PRPS1L1, DPF1, PIH1D2, PDPK1, INA, RPL34, SLC38A1, POLR3A, DIS3, SMIM44, GPANK1, TBL3, PRR23C, TRIM8, ZMYND8, CCDC7,
SLC15A1, ALPK3, RHBDF1, SPPL2A, NCAPG, DCAF16, TM2D1, INPP5E, NOC2L, DCUN1D2, CHRM4, CCDC51, TMA7, CDKAL1, NLRP3, ETV1, TIGD2, FAM13A, SMCO4, CYP27C1, PAQR7, UBE2D3, CISD2, PPP4R3A, TMEM44,
CALY, PJVK, KLRG1, MSX2, MSI1, WDR59, MCM7, CX3CR1, E2F7, LYPLA1, CCNE2, BCORL1, KDELR2, SMG5, TMEM79, SERPINI1, PDCD10, UTP23, KCNJ11, EFTUD2, PSMC3IP, HJURP, ERG28, OTC, RPGR,
GDAP2, LHX1, CYB5R3, SOS1, TPR, ODR4, VSX1, MXRA7, SPNS1, TVP23C-CDRT4, GNL1, KCNG1, RNF170, TMEM54, EOMES, TOX4, CSF3, CNKSR3, CARMIL2, CERT1, DNLZ, DBNDD1, GPRC5B, VCP, ARX,
FAM120A, TMEM35B, GDPD5, LRRC45, KCTD11, FBXO5, CYP4V2, LVRN, BCLAF3, UBR7, GON7, NCOA3, PCDH1, GMPPA, GPHRA, GNB4, TNFSF4, NANOS1, ULK3, SHOX2, PMF1-BGLAP, FAM81A, AFG1L, AP4B1, ESRP2,
LAD1, SMARCD2, AFDN, MPC1, NOTCH2NLB, RPL15, RPS6KA2, BCKDK, ZFP92, OR4F17, HOOK3, ZKSCAN2, JPH1, NCAPG2, COPS9, GTF2H3, EIF2B1, UBLCP1, CDK11A, ZKSCAN5, HAUS6, OTUD5, CPSF7, SDHAF2, CAAP1,
GCN1, QNG1, HPS1, CKS1B, SHC1, ZNF547, EME1, LZIC, NMNAT1, CHMP1A, SPATA33, SEC11A, CAGE1, ANKRD54, NELFE, SKIC2, ARID3B, ACTR3C, YBEY, MCM3AP, IPPK, PIGC, PGAM5, TINF2, ARHGDIA,
PTK2B, CREB3L4, EIF2S2, TADA3, POLDIP3, KLHL18, ATP5PF, SLC25A14, SRFBP1, LRIG1, MIMS1, RNMT, EGR1, KLHDC4, RALY, TRPT1, SLX1A, SLX1B, RNFT1-DT, LNP1, TOMM70, ARMH4, ZNF26, SCAF1, UBFD1,
EARS2, SCO2, MAGEF1, PIGA, UBE2N, MRPL54, FAM53B, PRKAG1, TMCO4, LENG8, TMEM250, TRMT112, NCSTN, PIK3R4, NAT9, SLC38A12, CSNK1G3, ZNHIT2, TERB1, COX8A, GAB4, PDSS1, SIRT6, ANKRD24, UBE3B,
USP32, RPS19, PRPF4, CDC26, NUP58, DARS1, TUT7, CRADD, SLC60A2, MAPK13, AP2S1, PTPN23, TRMT6, RHBDF2, OR56A3, PIGM, USF1, IER2, STX10, ZNF595, NIT1, PFDN2, BCL10, STK4, CHRNA5,
UBE2Z, BICDL2, TRAPPC2, OFD1, MARK3, RNF138, SOAT2, CCDC174, ADAMTSL2, DPM1, KIAA1614, BCLAF1, NT5DC2, KLK6, SERINC5, GSKIP, ATG2B, ATP6V1G2, TTLL1, DDIT4L, CXCL14, BBLN, YIPF2, TIMM29, SACK1E,
SDR39U1, LMAN2, CHORDC1, ZZZ3, ADAT1, TMEM147, FBXL16, AGRN, SLC38A10, FZD10, ANKRD2, PDCD6, ERN1, KCNMB3, NTNG2, FAM174C, GPR35, MZF1, RNASEH2A, AMDHD1, SSH3, TOP3B, LMNTD2, RNF103-CHMP3, PEX16,
LARGE2, RAB40B, ANKRD13D, LLPH, MDH2, TMSB15C, SH3GL1, TUSC2, TWNK, DENND6B, TMEM223, FBXW7, DNAH17, GALNT15, PSTK, CFAP119, SNAPC5, RUMY2, SMIM15, TMEM229A, SLTM, PRPF31, DNMT3A, PATZ1, HCLS1,
SLC30A6, EIF4A3, SLC35H1, PWWP2B, TIPE1, OSBPL11, COL8A2, SRSF4, LAMTOR3, STK32A, UXT, TRAPPC12, SEL1L3, SLC48A1, CHIC2, SRP14, ISYNA1, INPP5K, TBC1D8, CNOT11, RFC4, CHERP, AXIN1, MEAF6, RAB35,
EXOC8, POLA1, AZIN2, TPRA1, ASAP2, METRN, CEP43, EIF3H, OSBPL8, POLGARF, RUVBL2, YARS1, EDC4, GALNT18, PRICKLE1, MCM6, RPL3, DYNLRB2, FBXL14, ZNF407, INSYN2A, TAF5L, CBX3, PTGES3, ALG3,
EEF1AKMT4-ECE2, EEF1AKMT4, PHTF2, PTRHD1, SPRYD3, SLC25A20, REX1BD, MAMDC4, SMURF1, HIGD2A, NOP16, YTHDF2, CBFA2T3, DMRTA2, TFB2M, CNST, KLHL17, PEAK1, PPP1R10, CEP104, FAM9A, MORN1, TTYH2, TUBA1B, TGOLN2,
GRM1, ZNF343, TMEM178B, EML3, ANKS3, DNAAF8, LSM8, CSPP1, SNX7, KPNA6, GAS1, SYT3, MFGE8, ICA1L, CPAMD8, EFL1, TYK2, SNRPD3, GUCD1, IGFBP7, TM9SF1, PTBP3, PTPRM, UTRN, SETD5,
PSMB10, RASL11B, SGO2, KCNH8, SELENOK, CADPS2, USP12, RAB2B, EPB41L3, FAM181B, PCDHA4, DCAF5, EIF1B, LPIN2, NEK3, ZNF669, PUM3, SND1, FAM78A, VSIG2, DNAJC5, MYBPC2, YWHAE, PFN4, SURF4,
VPS36, FBF1, ABCB10, ITGB1BP1, SLC2A13, PRG2, NR4A1AS, CELSR3, DDHD1, FCN3, ARMC7, PANX1, LRRC56, SCARF2, WAPL, CCL21, ZNF454, ADAMTS7, RET, SLC27A3, BEGAIN, LBX2, TTC9C, HNRNPUL2, DCUN1D5,
RNF39, DLGAP3, H2AX, TSPAN32, EPG5, TCEAL6, KLHL21, SGSM1, SCGB1D1, SPRED2, PLPP7, RTN1, ZNF275, RC3H1, AK1, PLSCR1, RAB12, TCEA3, LYPD6, TIRAP, VHLL, SEPTIN11, CD274, LRRC8E, PPP1R15B,
DYNLT1, ZNF281, ETF1, TBC1D14, FBXL19, NCKAP1, ALDH3A1, PHTF1, FEM1B, ELFN1, LZTS1, FXYD3, ABI1, SH2B3, MDK, PEAR1, CFAP97D1, BCKDHB, RAP2B, CXCR2, TMEM171, MRPS35, KIF2A, MCF2L2, LDB2,
PEBP4, CHMP2B, GRIN2A, LRG1, ZNF512, XKR5, NCBP2, NCBP2AS2, ZNF442, CLDN7, ABL1, DGCR6L, HINT2, KIF26B, UPF3B, R3HDM2, KPNA3, TNNI3, IRF7, USP2, MUC5AC, ST3GAL1, ETV6, PA2G4, ZNF180,
PPFIA3, IKZF1, PRPF38B, TPTEP2-CSNK1E, MKRN3, SNRK, RNF14, DPEP3, TGFBRAP1, HS3ST5, SDC1, YWHAZ, KMT2B, GALK1, APOE, PTPN1, SYT7, FOXD4L6, ZNF821, DCK, VPS29, SPNS3, RDH10, GIPC1, CCDC102A,
NHSL3, PPP1R3G, EIF4ENIF1, CHRDL1, PLA2G15, FYCO1, STRADA, ALKBH3, SPIN2B, VPS33B, AMIGO1, FUT6, DCAF4, KCNN4, RACGAP1, MRPL44, FAM184B, LTBP3, SLC25A23, IRF2BPL, MTLN, DESI2, CSRNP2, TAF7, TANK,
ADAMTSL4-AS2, MMP1, PBRM1, MON1A, GMIP, RPL10A, SOWAHB, HNRNPR, RORA, EIF4E3, SPAM1, CEBPZ, NDUFAF7, AP5Z1, GLRA2, TEX30, VWA5B2, SHD, ZNF808, PHC2, GNA13, ALX3, CPNE1, CHIT1, SLC35G5,
ZNF525, ZDHHC3, RRBP1, CCDC167, SNAI1, CLIP1, NDUFA2, ANKRD44, SRRM2, HNRNPDL, DOC2B, PIDD1, KYAT1, ATP13A1, APOM, BAG6, SUPT4H1, UBE4A, LYPLA2, DTD1, SLX4, SYF2, LRRC61, ATAD2B, AKAP10,
CDK13, TOR1A, PPIL1, KHDC4, CYB561A3, FIBP, ZNF485, HAT1, MRPL20, DPM2, TOMM6, UBL5, FBXL12, KBTBD4, AP4M1, LCMT2, GTSF1, PCM1, TSR1, ZDHHC6, ZSWIM9, KRIT1, ZKSCAN7, FAM89A, VPS52,
RPS18, CHMP2A, FABP5, ACBD5, PEX2, SPOUT1, NUDT5, ZNF778, KIF9, DIAPH3, ARID4A, B3GAT3, LAMTOR1, TOMT, ANKIB1, SCRN3, CIRSR, TIMM13, LARP4B, PRPF19, SLC20A2, ERCC3, ADAMTS4, EVC2, CLHC1,
SELENOO, SMCR8, PPME1, TMEM87A, FBXW9, PPID, RPL21, RBM22, KCTD10, NBPF11, ATP6V0D1, ZNF513, GAR1, SECISBP2, NRAS, CIAO1, TMEM127, PTGES2, GALP, CHUK, SMARCC1, VPS4B, LENG1, CNOT3, MAU2,
SNIP1, SLC49A3, MRPL53, NUP160, LRIF1, GLT8D1, KATNIP, ENO1, DDTL, NARS1, PCBP1, PCGF2, PSMD13, SIRT3, RSPRY1, PSME3IP1, ZNF497, CPTP, INTS11, RNF168, RPRM, TRPC3, SNRPB2, TCTA, POFUT2,
THUMPD3, WDR83OS, CNIH3, SPTY2D1, GFI1, SKIC8, CCDC71, CHMP5, OTUD6A, NTPCR, MUC2, FANK1, DHX32, TMEM185A, HERC4, GDF15, BANF1, EIF1AD, AKAP5, DNAJB9, THAP5, PNPLA8, BBIP1, P4HB, LAX1,
ZNF283, CFAP36, DNAJA1, APTX, SNX19, SPICE1, MTHFSD, NKD1, CD63, TRAPPC4, RPS25, HSPD1, PABPC4L, XAGE5, TMA16, PSME3, ZFP28, FRA10AC1, CTTN, HSPH1, ARPIN-AP3S2, TLE7, DNAI7, CHPF, ADAM17,
TMEM68, CD93, RRS1, POLR2A, DBR1, TLE6, HPS5, THAP1, FRG1, LSM4, CD46, ZNF284, APAF1, IKBIP, PHYKPL, PEX26, BMP2K, MTERF4, RGL3, RBMY1D, RPS3A, BAG1, CSTF2, NOL11, KLHDC3,
USP36, NAA20, PDE12, ENDOV, ANK1, IFNGR1, PRPF6, TUBB6, FAM91A1, NAT14, TULP1, NXPH1, RNF214, PIGO, KIF18A, METTL15, GOLT1B, RECQL, KRT19, MGAT4A, COMMD2, RABEPK, RIN1, ZNF181, TMEM161B,
AKIRIN1, ZSCAN29, ZNRD2, MRPL24, FTHL17, MPLKIP, PDIA3, ANKS6, AK8, GSPT1, CPLANE2, KIF6, SELENOH, CCDC14, PAOX, COMMD5, TRIM27, CDC42BPA, XPO4, MLEC, ERGIC3, ARSL, KNOP1, PTPN9, TMF1,
NANOS3, KCND3, ZNF250, CMTM6, MCM9, LINC02854, TIMM10B, ARFIP2, TMEM234, TECPR1, ITM2C, ELAC2, LTK, ANKRD10, ITIH3, KIRREL2, SEPTIN1, GINS2, MMADHC, ZIM3, TSFM, NUP153, SAR1A, QPCTL, MED10,
NOP14, GRK4, EFCAB14, SLC9D1, CSTF3, ANKFY1, TOR4A, ZNF670, CFAP53, SPG11, COMMD10, TMEM14B, ACAA1, PCNX3, SLC43A1, ZBTB6, SYNJ1, ZFP69, PIP4K2C, TMEM59, CARD8, AGAP2, PSG11, NAA35, CLINT1,
CCDC6, ZNF785, TTC7A, IBA57, URB2, ZNF684, PSMA5, DPY19L2, TMEM82, PPP1R9B, CD2BP2, POC5, CDK17, CTDSPL, HNRNPA2B1, PNPLA3, COL16A1, TMEM201, PSMC6, SNX3, FHOD1, IDH3G, THOC7, CABP1, FAM162B,
ADAM10, MROH1, CYP8B1, CHRFAM7A, AGA, MPPE1, PPP1R3F, NCOA2, RPL8, HEATR6, PTPN18, TMEM50A, RSRP1, NLRP4, NPHP4, DXO, TRIM7, RYR1, PSMA7, SS18L1, ZFP57, SENP3, TOGARAM1, CCNC, AKAP17A,
SMYD2, ZBTB33, ZDHHC1, CCN5, NCAPH2, COPS3, KANTR, ASZ1, ELAVL1, POLR2I, TAOK3, PEX11B, GLTP, SLC6A20, ZNF256, TTC9, XRN2, EP400, DAXX, RPS11, FBH1, JAK1, RBM15, CIB1, RIPPLY3,
VPS39, VAX2, SAXO2, ZNF621, VCPIP1, RNASE11, MYG1, NHERF1, NCAPD2, GADD45B, ARHGAP30, RAP2A, TCF24, LYSMD1, SUCLA2, CENPVL2, DENND2D, NEDD1, STAT5B, TMEM213, PITPNM3, HPCAL1, ELOA2, NAT8, PPM1M,
DHRS1, LRRC20, CNDP1, CCDC85B, TMEM128, MUS81, RPS27, GSAP, CUL2, DPEP2, TMUB2, TEAD1, TBC1D16, PER1, RNASE7, EME2, COX7A1, RBM42, ARHGAP39, KPNB1, RNF38, MCAT, MAP3K8, PSMG3, PPP1R35,
DCTN4, ZSCAN23, FCHSD2, SESN2, TOMM34, MRPL51, UBL7, MTRR, CFAP90, NCK2, RFX4, ERO1A, VPS16, CSTF2T, SPIN3, GATAD2B, PTPRH, SIAH2, BLOC1S3, CTAG1A, PRSS51, UCP3, FOXM1, TULP3, RABAC1,
UNC13D, POTEM, POTEH, CCNH, EEF2K, ZNF224, ENTHD1, FBXL13, SAYSD1, UPF1, RMND1, DCPH1, MTRF1L, CD69, PPP1R1A, ZNF461, LINGO4, CNMD, TMEM120B, CNOT1, RABGAP1L, SLC39A11, TCF7L1, RPS19BP1, GNB1,
PCBD1, KLHL9, PARS2, HOXC12, GET4, POMK, ATG2A, TPP2, CEP19, PABPC1, LETM1, GTPBP6, PSG9, CARS2, TMEM231, DEDD, NKX6-3, SRGAP2C, LARP1, BAG5, LOXL3, NOM1, TSHZ3, INTS14, GPR148,
RBM28, AKIRIN2, YWHAB, ATP13A4, BAD, KITLG, PLXNB1, GUCY1A2, CCDC90B, CCDC136, PLIN4, ELMOD2, ARSD, PRR23B, BTBD9, SNX30, SPIDR, GPSM1, ZNF318, AP3B2, TLL2, IFT38, PITRM1, CLN8, HDGFL2,
YTHDC1, RPS6KB2, RB1, ZNF814, DPAGT1, VIPAS39, RIPK4, ELOF1, HSPA12A, DHX15, ZNF205, ATP1A4, ZNF223, FSCN2, FCSK, ZGPAT, ZNF799, ZNF443, PWWP2A, ZBTB2, CNGA1, BCL2L13, UCN2, CREBRF, BLOC1S2,
GYS1, ZNF319, TRIM14, MIOS, SLC25A53, PRSS22, APH1A, FOXB1, CD47, UBE2L3, SEMA5A, ZNF676, POLE3, MRPL49, CENPE, EIPR1, ITGB2, PLEKHG3, ORAI3, BTC, SLC33A1, NDUFC2-KCTD14, KRTCAP2, TRIM46, RPS6KA3,
ARRB1, MGLL, VPS37B, NWD2, LGALS9C, EIF1, ISLR2, INTS4, TMBIM4, RASSF10, FBXO9, TUBGCP3, SENP1, ZNF350, COA8, SLC16A6, SYCE1, DDX28, ZNF142, SLC18A3, EPOP, TMPRSS4, DNAI1, ZNF416, PLEKHA4,
PAWR, PRKD3, LRMDA, CTTNBP2NL, FSHR, TAF7L, ARHGEF1, MAN1B1, INHBB, ZMYND15, HSPA1B, LRRN2, EEF1A2, KCTD20, PXT1, HOXC9, PTGR3, SHANK3, HOXD9, UBTD2, MFSD2A, SCAMP1, FAM110A, FOXD2, METTL1,
RPLP1, ZNF41, CRHBP, FZD8, PPP1R14C, SLC41A3, ZFP37, SLC37A1, IRF3, TARBP1, MCEMP1, CHD7, BNIP3L, GPR143, SHROOM2, CSNK1G2, ZNF732, RCC2, PPIA, INSR, IPO13, CD6, SIPA1L1, TSPAN15, MSANTD2,
ARPC5, YAP1, MSANTD4, RFC2, CHRNB1, DHX36, MTMR10, TRPV4, CA13, RBIS, PARP9, EIF4EBP3, BRWD3, AGPAT5, EPC2, CCPG1, PIERCE2, RRAGC, HSPA4, ACOT11, ENKD1, MCTS2, SLC22A3, METAP1, SAMD14,
ZNF524, RGS19, OPRL1, CEBPE, ZIK1, PDGFD, NEFH, CCER1, PKM, CHRAC1, EIF3A, BIRC2, TBX21, ZFYVE28, CASP4, WDR90, B3GALNT2, UBTF, MT1A, DGKK, TLCD5, MPG, FRAS1, PECR, LRRC59,
TMEM179B, PSMC4, TBX5, FOXL2, BAK1, MAJIN, PPM1F, SLC25A6, TUG1, CPSF3, ZFP41, SMARCE1, GBX1, NSUN4, MOGAT3, SCAF4, SMIM17, AP2M1, CENPP, SLPI, GALNTL6, HAND2, TREX2, HCAR1, EMD,
TCF3, MRPL23, MYZAP, PCDHA6, IL6ST, MAPK12, EVA1B, GPR153, METTL24, PABIR2, PCGF5, LRP5, MED16, BMERB1, LCORL, NKX2-6, ARVCF, FST, SLC25A21, HAP1, TMEM74, TBCC, SIGLEC16, SYDE1, NDUFB11,
ESX1, GNG7, ZFP82, MAEA, OGA, DRD1, GOLGA8A, ARHGDIG, LBX1, TNFRSF10A, NKAIN3, PIGW, ZNF335, WWC2, PRKAR2B, LAPTM5, KIAA0040, MMAB, CTSO, ZNF737, ITGAD, GGPS1, CSRNP1, ARHGEF4, ANKRD50,
FBXL17, HSD17B4, SIGLEC6, NOL8, AUP1, MAD2L1BP, ELMO1, DUSP4, KIAA1549, EIF4A2, TMEM151B, AP3M1, LGR4, PCNX2, DOCK3, EFNA5, PRKCSH, SHROOM4, TMEM116, SNUPN, ALCAM, PASD1, ZNF304, PKMYT1, PDS5A,
PLOD2, TMEM160, EIF3K, MAP4K1, TAS1R1, PMEPA1, RGL4, SIM2, DDX3X, LEPROT, TRMU, HMGN2, TCP11X1, ARHGEF6, HS3ST1, SYT12, H2AC11, CDC20B, BAZ1A, FOXJ3, TMEM185B, MMACHC, MSRB1, ARSJ, RAPGEF5,
FMO5, ETV3, MBOAT7, ELL, ASPH, NFXL1, STAB1, FTL, LATS1, DAGLB, CRELD1, APEX2, CLDN8, SRXN1, AK2, IMPA2, POLD2, PRXL2C, ARFGEF2, VGLL3, EFR3B, CACNB4, SCO1, FOXD4, LRRC3,
PTPN6, DCTPP1, ABCF3, RLN1, RLN2, POLR2L, REV1, ZSCAN30, OTULIN, USP4, RPSA, ELMOD1, MMP23B, PMS1, ORMDL1, TIPRL, TTC1, NPIPA8, UNC93B1, ACER2, PTPRT, TRMO, DZIP1L, DSE, PRAF2,
DACT3, DERL2, ZNF790, PAX1, FLT3LG, BRMS1L, CDC42EP4, SRRM5, KIF13B, SLC16A2, FRMPD1, SPINK2, OBSL1, MBOAT2, IGSF9, LENG9, TSTD1, NUBP2, CABCOCO1, AKAP7, SFT2D2, USP27X, TAF9, AK6, ZNF280C,
TRIO, FRMD8, GUCA1ANB-GUCA1A, NT5C1B-RDH14, TIAM1, CD99, CDC34, RPL27, TCP10L, NAT10, RASIP1, ZNF367, SPON2, SYT14, GREB1L, ZYX, FAM124B, ACOXL, RSL24D1, ADCY4, SERPINA2, RUNX1T1, DNM1, CDC27, NOL9,
ARMCX5-GPRASP2, ZW10, ERBB3, DOK7, RHBDD1, RTN4RL1, BIN2, NLRC3, MAPK11, ETS2, DTNB, DNMBP, NR2E1, CALB2, DYNLT3, POLR1B, MT1B, TSSK3, STX5, PPP1R3E, CD58, PRPF8, LINC02762, CDCA5, ZFPL1,
DPCD, F2RL3, TLCD4, MFSD1, HDAC8, ZNF845, CRISPLD2, BLMH, TBC1D20, PTX4, RELL1, CCDC12, OVOL2, ARHGAP40, TMEM176A, APIP, UBXN1, TLE2, COL25A1, FGFBP3, BCAR3, RRP1B, GJB2, DGCR8, MBD4,
NFIL3, MRLN, DSCC1, MRFAP1L1, MUCL1, ADAMTSL5, AOC2, EDEM1, IGSF9B, ARPP19, EIF4G3, BRD3, AREG, LMBR1, TRANK1, RAB32, CCDC92, POLR1D, NPIPA2, NPIPA3, MMP11, KIF21A, MUC16, MATK, ZNF37A,
RETREG1, SHCBP1L, LONRF1, MCIDAS, LYPD2, SHPRH, YTHDC2, SLC67A1, SPDYE10, FARSB, CHDH, KRTAP2-3, LIPG, MAGOHB, MYO5B, RIPK3, OSBPL10, BRD10, LAMA4, TFAP2A, EEF1B2, NDUFS1, MYO6, ATP9B, PLEKHN1,
RSKR, NDUFAF3, DNPEP, PDHX, SDC3, HLCS, AGPAT4, BPNT1, EGFLAM, SKIL, LEMD1, OGFR, PROCA1, CNTN4, ISG15, MBNL3, SARS2, VWA8, DNAJC27, PLA2G6, LGALS7B, FGFR2, SH2D3A, ZNF691, FLT4,
PLPP5, KIF13A, ENTPD2, DENND2A, SP8, MLH3, STXBP5, KLRG2, PTPN7, TMPO, SLC35G4, PPM1L, ARHGAP18, DHX34, ZNF79, TMEM253, TGFB3, BLTP3A, ZNF425, IGF2BP1, TBPL2, CCDC85A, FMNL1-AS1, BLTP2, CTNND2,
MYORG, ZNF33B, SIPA1L2, DECR2, FKBP1A, SLC22A11, ANKRD29, MCAM, ARFGEF3, RPL29, UBXN11, VAMP7, SAMHD1, FAM246A, RAD51B, C2CD2L, H2BC15, LAGE3, FBXO47, IFNLR1, ADCY6, ENOPH1, TDRKH, PKD1, ARL13B,
PCDHA13, HERC3, CORO2B, COCH, KRTAP2-2, TSG101, ZNF865, FIZ1, SLX9, SBNO2, TOPAZ1, SH3BP5L, ZNF141, SAR1B, CFAP57, EIF2S1, ATP6V1D, TFCP2, YRDC, ZNF558, MBD3L1, TIGD7, NUDCD3, METTL14, PSMA8,
SCAMP2, SF3A1, ARF4, DNASE1, CES2, CIAO2B, ZNF717, ABHD8, DPP8, UBE2G2, LTN1, TIMM10, SH3GLB2, BRF2, ZNF226, MAPK8IP3, KIF23, CTDP1, TBP, PSMB7, HES6, GATAD1, DCLRE1C, IFT46, NGEF,
MAP3K7, POLDIP2, VMA12, PIKFYVE, TM2D3, COX6A1, MCRS1, PRPF40B, EDC3, BTN3A3, MTIF3, TUBGCP6, VPS13B, GOLGA3, GNL2, RNPS1, ZBTB34, PSME4, RAPH1, JMJD6, TP53BP2, FZR1, CCDC25, ARIH2, TENT5A,
KDELR3, TBX6, SNX14, MMP15, EDEM2, C2CD3, VTI1A, GFM2, NSA2, PURB, TAF13, SNRPE, WASHC2A, WASHC2C, THEM4, UBOX5, FASTKD5, HARS1, ZNF888, METTL3, EPS8L3, PAX6, VPS25, ARFRP1, SLC35A2,
SACK1G, APOBR, PHKB, B3GALT4, FAM219A, NCBP3, ZNF761, ZNF28, ASXL2, PIK3C2A, NUCB2, TTC17, PSMD8, RCAN2, DCP1B, TRAPPC6B, ZNF419, MBD5, VEZF1, UBXN2A, YIPF5, ZNF682, TBKBP1, SLC66A3, GSTM4,
RABL2B, NTHL1, CKS2, RRM2B, ASCC2, EMC8, POLR2J2, POLR2J, SCGB1C2, RPL37, GAK, SUMO1, RPS6, ESYT3, OR6B3, IFT22, KIAA0825, RAB8A, KICS2, FASTKD4, FYTTD1, LSR, MRPS18A, ACAD10, C6orf89,
THAP2, SDHD, TIMM8B, SCFD1, ZNF470, DRC2, SUPT20HL2, PSCA, TYW2, SOD2, WDR93, ALG14, POM121, CYSTM1, TFF2, UBE2L5, MTRF1, NSUN5, ADAM28, RBM20, MYCBP, DAZ3, DAZ1, BRD9, TRIP13,
MRPL30, RARS1, USP33, PLEKHM3, MED29, DDX54, RPS27L, ARMH3, KLHL20, KIAA1958, SLC30A9, YME1L1, MAGED1, ZBTB48, PTAR1, KMT2E, ESRRA, SMUG1, CCNQ, ZNF322, ASB7, PARP4, GNPAT, MIS18BP1, FSAF1,
GARRE1, ING5, DTYMK, APBB2, CTDNEP1, TUFM, RBM23, R3HDM1, ZRANB3, MEN1, CYP4F2, ZNF780B, MCPH1, BICRA, NUP107, HSPE1-MOB4, HSPE1, ARPC1A, PATL1, MRPS31, SHOC1, HDDC2, SNAPC4, MED31, UTP6,
RBAK-RBAKDN, DUSP13B, PLGRKT, PSMC1, ZDHHC21, MYBPHL, DGKI, NPC1, FRS3, GNG3, HNRNPH1, IFT57, FYRD1, CWC25, PIGN, ABCA1, ZNF354C, TFRC, ZNF862, ZSCAN21, MRPL47, NDUFB5, GTSE1, RNF185, PTP4A2,
PIK3CA, CCDC61, GCNT7, ZBTB41, CCDC106, SUPT16H, PPM1K, TRAF7, SYNRG, SUN5, HGH1, ALKBH7, EXOC1, RAB3IP, GTF3C4, ACKR2, HIGD1A, VPS11, HIGD2B, BBS4, PRRG2, SUPT20H, MKRN1, RNF121, XNDC1N,
NPY4R2, SERBP1, TPK1, RBMY1J, RBMY1B, TMEM198, TMIGD2, ZNF148, CD164, CCNT1, PHYH, BMS1, ZRANB2, SLAIN2, FAM8A1, STK24, CEP112, RGL2, VAMP3, VPS26B, BIRC7, ZNF622, DERL3, TBCEL, PCSK7,
OPRD1, GLIS2, SLC35E1, AIFM2, ADAMTS6, TCEA1, TMEM41B, USP51, WRNIP1, TRPC4AP, SLC15A4, PAPOLA, SHC2, STOML2, SHC3, PPM1E, SRRT, PFN1, NEDD4, UBE2Q1, MED28, FAM25G, ATG5, TRMT11, TMEM106A,
USB1, ZNF502, ORC4, YIPF7, ZNF124, ZAP70, CCDC198, JKAMP, L3HYPDH, TRIM4, RIMOC1, SH3RF3, PSMB3, OAZ3, LYPD5, FBXW11, ZNF473, VRK3, ZPR1, GNRH2, ZNF587B, PLB1, PRKRIP1, GFOD2, TM9SF4,
PYGL, COQ10A, POLR2M, DUX4, SLBP, SCN11A, PPP1R12C, MUC12, EXOC2, SRD5A1, NSUN2, NXT1, ZNF132, MYD88, WDR44, CTPS1, PSG5, ZC3HC1, KTI12, SURF1, SURF2, UBE2V1, EVA1C, DNAAF11, DDRGK1,
TMEM269, ZNF774, RPS14, CDKL4, GLOD4, MRM3, KHDC1, MANF, HIBCH, ZNF805, CEP63, YES1, AATF, ZNF517, ATP6V1E2, UCK1, ZNF549, TTC4, FBXL8, MASTL, CALR3, ZFAT, RNF6, CEP57, EEF1D,
GALC, LNPEP, SUGT1, PLP2, WASHC3, TRAPPC1, CNTROB, ANHX, SBDS, EPN1, SPESP1-NOX5, PPIL3, OGT, MEIS2, SPMIP4, TSLIG1, RBBP4, PARP11, SERPINB5, CFAP251, HUS1, MED12L, KCNQ5, TTC21A, LAMTOR5,
DCHS1, SLC25A52, NEDD8, NEDD8-MDP1, ZMIZ2, IMMT, ZNF641, KRT28, LRBA, KLF9, TATDN1, HDAC10, RANGAP1, PDF, NDUFB9, TMEM61, GTF3C2, FXYD2, THEM6, NDUFA10, LRRC42, BRI3BP, ZZEF1, CYB5D2, DNAH5,
XPC, ALPK1, TRIM43, TIFA, LSM3, SIRT1, FZD7, NME7, BLZF1, MAGEB10, ZNF816-ZNF321P, INVS, RELCH, ZNF563, EIF4B, STEEP1, RNF213, NUMA1, KRI1, NOP2, TMEM9B, PIGT, EPN3, TSNAX, DOCK6,
CCDC9B, KRTAP5-4, ZBTB4, WDR17, SOX5, BUB1, ZNF707, PI4K2B, LAMB1, TMX3, CCDC102B, TMPPE, GLB1, STIP1, VPS26A, TAF10, PPP2R3C, CHCHD2, MRPS25, PAH, SLC7A6OS, PRMT7, PVALB, DBNL, FIS1,
DHRS12, GPR68, ZC3HAV1L, LUC7L2, MROH7, MUC3B, FAM76A, PLRG1, ESYT2, NDUFAF4, KDF1, SHROOM1, EML6, SEC22B, ZNF140, RABGEF1, ZNF439, ARHGAP19, MT1E, MAGEB2, PRKCA, ZFAND6, TIMM22, LINC02210-CRHR1, GTF2IRD2B,
SETD1B, HLA-DPA1, CCT6B, CARD9, USP43, LCN2, GCAT, LMNB2, KLHL25, DPPA4, PRDM5, RAN, ZNF776, PEF1, LSM10, EPDR1, GAD2, SDHC, VDAC2, PPP3CB, ZNF728, MICB, PRDM14, SOCS4, TRIM44,
STPG2, PRPF38A, MFAP2, ADAP2, TEFM, GLIPR2, HTR7, CFAP97, KIF7, FAM90A10, FAM90A19, MRPL12, SUSD2, SEC23IP, MTFR2, MAT2A, ABAT, AP1AR, DALRD3, DDX56, LRRC4B, CNBD2, DPP9, UBXN4, AP1B1

Link: https://ncbi.nlm.nih.gov/gene/2005
